Relations of Homo sapiens SUFU in MSigDB transcription factor motif sets, through Pathway Commons

SUFU has its expression controlled by GATA1; GTF3A; JUN; LEF1; MAZ; MECOM; MEIS1; NRF1; PITX2; SMAD1.